Transcription factor: ZNF90 (zinc finger protein 90)
Species: Homo sapiens
Database: ChEA3 tissue library, heart
Content: genes co-expressed with the factor in samples of this tissue

Co-expressed genes (300):
SLC43A2, GMFG, ZNF66, ZNF675, GNB1L, PTPN2, TXNL1, TMEM266, SLC18A1, GSTA10P, CACNB4, DDX10, NTAN1, ANKRD20A19P, IL7, CYSLTR1, MAB21L3, AP002962.1, MICOS10-NBL1, ATP7A, FAM117A, RINT1, PLPP5, RAB4B, TMEM161B,
CCDC88B, PTK2B, POLI, TENT5C, CHD7, INPP5B, CRTC2, NPRL3, PAXBP1, NBEAL2, COG1, ECHDC1, EPHB4, KCNE4, SLC2A14, GATD1, SNRPD3, VPS29, NAA15, CCT7, PSMD14, HLA-DQA1, VPS37A, PCID2, GATAD2A,
SUPT4H1, NBR1, PGM5P2, RB1, PTGES3, LPGAT1, FAM53B, GSTT1, H4C3, RAB11FIP1, PIKFYVE, PLIN5, ELOVL5, LTBP3, RESF1, WBP4, ATP6V0D1, CA1, STARD9, NDUFV3, SELENOF, KREMEN1, RRAS, SNRK, CTC1,
C19orf25, BIRC2, AOPEP, PRPSAP1, ZC3H7B, SRCAP, GFI1B, SMARCC2, FER, RIF1, SAR1A, FDPS, ADAR, BRWD1, SIAE, RP11-286N22.8, ARPC5, YBX1, SYNE1, NBPF9, MAU2, SHOC2, MACROH2A1, JUNB, MCM4,
PGD, ALDH2, IMMT, PTPRJ, GAB1, ZNF638, IPO5, MGAM, TARDBP, FTO, APOB, IQGAP1, RPL21, FCGR2A, FKBP5, PCSK7, MTRNR2L4, MORC4, SEPTIN11, SOD2, NCOA4, ZNF826P, ZNF724, SCNN1A, RPL37A,
FHDC1, RFC4, ZNF114, ARHGEF39, ZNF486, ARHGAP8, RPS3A, KIF18B, RP5-1155K23.4, POLQ, NIFKP6, AC005077.7, NEK2, B3GALT1, ZFR2, FAM161A, INPP5F, OLFM2, MTBP, ATP5MC3, MFSD2B, ASF1B, NDC80, CTD-2060C23.1, RP11-168P6.2,
CACNG5, SGO2, DDX25, ZNF253, TUBB7P, NEIL3, PMPCAP1, EEF1A1P4, C2orf78, MCF2L2, STAR, CTC-260E6.12, SPMIP9, SEPTIN7P8, PRDM14, QTRT1P1, CEP135, RP6-24A23.6, GNG3, ELAPOR1, KLK10, RIT2, CLCN2, CEP76, DAB1,
RPS3AP35, GCM1, ATCAY, TENM1, KATNBL1P3, RP11-390F4.2, RGS8, PCDHA9, RP11-286B5.1, TRPV4, KCNAB3, RP11-52B19.10, CD70, SCUBE1, FUT3, CTRL, HMX2, RP11-334E6.2, CACNA1B, ACBD7, CHIAP2, TDRD12, TEX13B, RP11-746P2.3, KRT17P6,
AK7, FTLP12, TSSC2, RP11-811I15.1, KRT8P11, AC078899.3, RP11-820K3.3, GALP, HSP90AA2P, GJA10, BNIP3P38, RPSAP69, SLC6A11, RP11-69M1.4, TONSL, AGGF1P3, AC092646.1, RPSAP5, PDCL2, KB-1980E6.2, RP11-160H12.3, USP9YP3, SPATA21, GFRAL, RP11-15H7.2,
SIGLEC21P, KRTAP5-5, OR7D1P, RP11-72M10.8, RP11-28O3.1, RP11-294C11.8, OR14C36, OR11H6, AC009518.2, DDX6P2, SHC1P2, OPN1MW, DUX4L19, FAM90A28P, KRT76, PKMP5, SCML4, AC007551.2, ETF1P2, KCNV2, FAM9B, NMNAT1P3, RP11-270M14.1, ZNF33CP, RANP5,
RP11-2G1.2, PDILT, GAPDHP20, CKAP2P1, PPP1R26P2, SLC25A38P1, RP11-98P2.1, UGT1A10, PATE1, OTOG, TNRC18P3, RP11-1016B18.1, MAP3K15, RPL21P135, KRT18P59, LAX1, ARHGAP42P4, SLC9A4, ANKRD36BP2, TP53AIP1, SLC27A5, RP11-331G2.6, CLLU1, PRDM7, TUBB8P6,
SPATA31C1, AC083899.1, RAET1K, TEX101, RP13-130D24.1, RP1-215K18.4, CCL28, SULT1C4, LRTOMT, NKX2-4, RPLP0P11, ZNF765, RPS24P14, TTPA, CPB2, FRMPD2B, UPP2, RP3-499B10.3, AC008686.1, C12orf76, SAR1AP1, DISP1, UBASH3A, KLF2P4, OR5H8
